Organism: Homo sapiens
Source: miEAA, miRTarBase mature

microRNAs (2):
hsa-miR-1-3p, hsa-miR-454-3p

microRNA set: FLNC
